Gene list: PMC3161734__F3
Species: Homo sapiens
Database: Harmonizome dataset PFOCR Pathway Figure Associations 2024
Description: Predicting the Physiological Role of Circadian Metabolic Regulation in the Green Alga Chlamydomonas reinhardtii (Pathway Figure Optical Character Recognition, )
Study: PMC3161734
Link: https://pfocr.wikipathways.org/figures/PMC3161734__F3.html
Set type: pathway
Association: protein-pathway associations extracted from figures in published literature
Measurement: association by literature curation

Genes (13):
ACD ADK AGK AGT ARG1 ASL MME NAGS OTC PDC PEPC PGD RPE
